pentose-phosphate shunt
Rattus norvegicus, Gene Ontology annotations

The metabolic process in which glucose-6-phosphate is oxidized to form carbon dioxide (CO2) and ribulose 5-phosphate, coupled to reduction of NADP+ to NADPH; ribulose 5-P then enters a series of reactions that can yield biosynthetic precursors (ribose-5-phosphate and erythrose-4-phosphate) and glycolytic intermediates (fructose-6-phosphate and glyceraldehyde-3-phosphate).

Identifier: GO:0006098
Synonyms: hexose monophosphate pathway; pentose phosphate pathway; pentose phosphate shunt; pentose-phosphate pathway
Parent terms: is a NADPH regeneration; is a glucose 6-phosphate metabolic process
Child terms with annotated genes: pentose-phosphate shunt, oxidative branch (4); pentose-phosphate shunt, non-oxidative branch (6)
Aspect: biological process
Evidence codes: IDA direct assay; IEA electronic annotation; IMP mutant phenotype; ISO sequence orthology; ISS sequence or structural similarity

Genes annotated directly (15):
- Acacb (acetyl-CoA carboxylase beta): involved in, IMP PMID:31709908
- G6pd (glucose-6-phosphate dehydrogenase): involved in, IDA PMID:2843500; IEA; ISO
- H6pd (hexose-6-phosphate dehydrogenase (glucose 1-dehydrogenase)): acts upstream of or within, ISO | involved in, IEA
- Pgd (phosphogluconate dehydrogenase): involved in, IDA PMID:2843500; IEA; ISS
- Pgls (6-phosphogluconolactonase): involved in, IEA; ISO
- Prps1 (phosphoribosyl pyrophosphate synthetase 1): involved in, ISO
- Prps1l1 (phosphoribosyl pyrophosphate synthetase 1-like 1): involved in, IEA
- Prps1l3 (phosphoribosyl pyrophosphate synthetase 1-like 3): involved in, IEA
- Prps2 (phosphoribosyl pyrophosphate synthetase 2): involved in, ISO
- Rbks (ribokinase): involved in, IEA; ISO
- Rpe (ribulose-5-phosphate-3-epimerase): involved in, IDA PMID:2843500; IEA; ISO
- Rpia (ribose 5-phosphate isomerase A): involved in, IDA PMID:2843500; IEA; ISO
- Shpk (sedoheptulokinase): involved in, IEA
- Taldo1 (transaldolase 1): involved in, IDA PMID:2843500; IEA; ISO
- Tkt (transketolase): involved in, IDA PMID:2843500; ISO

Further genes annotated to more specific terms (1):
- Tktl2 (transketolase-like 2)
